Organism: Gallus gallus
Source: Gene Ontology annotations
Aspect: biological process
Evidence codes: IDA direct assay; IEA electronic annotation; IMP mutant phenotype

Genes annotated directly (6):
- ART1F (ADP-ribosyltransferase 1F): involved in, IDA PMID:9010772; IEA
- HSP90AA1 (heat shock protein 90 alpha family class A member 1): involved in, IDA (occurs in pectoralis major) PMID:25239533
- LECT2 (leukocyte cell derived chemotaxin 2): involved in, IDA PMID:9010772
- CYP1A2 (cytochrome P450, family 1, subfamily A, polypeptide 2): involved in, IMP PMID:20580800; IEA
- ART1E (ADP-ribosyltransferase 1E): involved in, IDA PMID:9010772; IEA
- CYP1A1 (cytochrome P450, family 1, subfamily A, polypeptide 1): involved in, IMP PMID:20580800; IEA

Genes annotated directly: involved in, IEA (13):
ART1, ART1A, ART1B, ART1C, ART1D, ART4, CYP17A1, HPSE, HYAL1, HYAL2, HYAL3, MDM2, VPS54

Further genes annotated to more specific terms (1):
- CRIP1 (cysteine rich protein 1)

GO term: response to antibiotic
Any process that results in a change in state or activity of a cell or an organism (in terms of movement, secretion, enzyme production, gene expression, etc.) as a result of an antibiotic stimulus. An antibiotic is a chemical substance produced by a microorganism which has the capacity to inhibit the growth of or to kill other microorganisms.
Identifier: GO:0046677
Parent terms: is a response to chemical
Child terms with annotated genes: cellular response to antibiotic (1)
